# autosomal dominant progressive external ophthalmoplegia 1

Organism: Caenorhabditis elegans
Source: Alliance of Genome Resources disease annotations
Evidence codes: IEA electronic annotation

A chronic progressive external ophthalmoplegia that has material basis in heterozygous mutation in the POLG gene on chromosome 15q26.1.

Associated genes (1):
- polg-1 (DNA-directed DNA polymerase): implicated via orthology, IEA based on POLG (Hsa)

Identifier: DOID:0111521
Synonyms: PEOA1; progressive external ophthalmoplegia with mitochondrial DNA deletions, autosomal dominant, 1
Parent terms: is a autosomal dominant disease; is a chronic progressive external ophthalmoplegia
